auxotrophy (glutathione)
Saccharomyces cerevisiae S288C, Saccharomyces Genome Database phenotype annotations

Parent terms: is a auxotrophy

Genes whose perturbation gives this phenotype (1):
- GSH1 (glutamate--cysteine ligase): null, classical genetics, non-stress conditions (SD minimal media), growth restored by adding DTT, BME, cysteine, or homocysteine PMID:8662189
